Organism: Mus musculus
Source: miEAA, miRTarBase mature

microRNAs (2):
mmu-miR-19b-3p, mmu-miR-301b-3p

microRNA set: Ankrd26
